Organism: Homo sapiens
Source: ChEA3 tissue library, innate immunity
Content: genes co-expressed with the factor in samples of this tissue

Co-expressed genes (300):
REC8, ELL, CLASRP, RP11-574K11.31, ARMC5, AEN, ARID5A, IDUA, JUNB, BCL3, RASSF5, GADD45B, SAP30BP, VPS9D1, BAG1, SPHK1, GMEB2, EIF1, CCDC9, OGFR, ZNF598, R3HDM4, ZGPAT, ANKLE2, TRMT44,
EHD1, MAPKAPK2, SLC7A5, DDX56, SRSF2, ILKAP, FOSL2, HLX, PDSS1, TEPSIN, RP11-465B22.3, MOB2, NFKBIB, RBM17, SYNE3, CCNL1, RBM22, SBNO2, AP5Z1, SLC25A28, ARHGAP27, PIM3, SCN1B, TNIP2, TICAM1,
FPGS, EML3, C5orf58, CEBPD, ARFRP1, ADA, FAM186B, VAV1, AC006978.6, CDK9, ELMO3, E4F1, KLF9, TMEM175, CSRNP1, CCL3, EMD, ALYREF, ATAD3B, YJU2, ACOX3, ICAM1, STX5, CRLF1, MAP2K3,
METRNL, AGER, UBE2J2, GGN, SMIM3, RILPL2, ATG4D, CCL4, ZNF394, TAF1C, TNFAIP8, SELENOO, AF131216.1, NFKB2, BORCS8-MEF2B, ADORA2A, TRIP10, SMG9, CHMP4B, MAP3K8, INTS11, TJP2, ERO1B, CAPN3, HGS,
MOB3C, IER3, RILP, NINJ1, SCO2, RELA, ATXN7L2, CHKB, AP000347.4, RP11-468E2.4, KRTCAP3, NFKBIA, POMZP3, BATF, NANS, ATF7IP2, C1orf159, BTBD19, ANAPC2, CCDC17, KCNN4, MAFK, CD7, SCNN1D, PTPN2,
PAIP1P1, ZNF787, SGF29, PGS1, RP1-228P16.1, SOCS3, DTX2, DUSP22, RP11-274B21.3, ZFP36, LIN37, SLCO4A1, PRR5, UBE2S, KMO, GBP2, SERTAD3, FBXL6, TNFRSF1B, OR1R1, TMEM234, ADPRS, MRPS24, PUS1, RHBDD3,
AC073410.1, GPR132, EPOP, TNIP1, IKBKG, TTC4, ANTXRL, CFAP99, SNAI1, MYO15B, URGCP, TEN1-CDK3, MTND4P9, MAD2L2, GCKR, EMP3, SERTAD1, TNIP3, DUSP2, PRPF3, MCUB, SLC5A8, HES1, RUBCNL, SETP9,
HPN, KRT18P63, PHF11, MRGBP, DYRK3, MTCO3P43, BMS1P21, WI2-1896O14.1, ENGASE, RP11-480G7.2, KRTDAP, MSX2P1, PLK3, RTEL1-TNFRSF6B, BEND3, DPH1, PHLDA2, SPATA2L, YY1AP1, SOCS1, IRF9, MMP19, MTND4LP22, PLEKHO1, MTND2P32,
NF1P6, RPL23AP92, TRAJ4, YRDC, SH3GL1P3, SLC6A19, IL15, NFKBIE, RP11-304C12.4, OR2H4P, RP1-197J16.1, SPDYE14, TVP23BP1, RP11-428G5.4, ACTRT1, TRAJ3, RP11-511B7.1, INSIG1, PHACTR2P1, IGHV3-57, RP11-73E17.3, RP11-81H14.4, ATP6V0E1P3, COX6CP14, TNFSF9,
AFG2B, OMP, TMEM88, CTNNBL1, MTND3P10, WTAP, MTND4LP14, MTND1P32, STAT4, MED15, ZFYVE28, AMELX, MROH5, RNF149, RP11-111F5.6, RPS4XP10, CTD-2323K18.2, CYP4Z2P, OR1J1, SLC2A6, CATSPER3, RP5-967N21.7, SFRP5, C18ORF21, RP11-812E19.9,
NF1P11, MARK2P9, LENG1, SPATA2, RPS20P4, PTGES3P1, BANP, MTND2P2, NECTIN2, WASH3P, TMEM86B, HDAC10, RP11-815I9.5, IGHV3OR16-8, LY6K, REXO1, SNRPEP5, RP11-801G16.2, RP11-874G11.1, UBOX5, CDCA4, FO538757.1, AK3P3, TMEM217, ERVFRD-3,
PNP, FKRP, EMC8, AF186192.5, KPTN, FBXL12, ZC3H12A, AC245100.1, IL4R, RPL7P61, SLC35H1, SLAMF1, RPL9P2, RHCG, FLVCR2, UPP1, TRIM11, FAAH, INAFM1, CDC42EP2, PTGIR, ZNF534, ETS2, RELT, AC098614.1

Transcription factor: ZNF276 (zinc finger protein 276)
